GO term: ethanol catabolic process
Species: Pseudomonas aeruginosa PAO1
Database: Gene Ontology annotations
Description: The chemical reactions and pathways resulting in the breakdown of ethanol, CH3-CH2-OH, a colorless, water-miscible, flammable liquid produced by alcoholic fermentation.
Identifier: GO:0006068
Synonyms: ethanol breakdown; ethanol catabolism; ethanol degradation
Parent terms: is a ethanol metabolic process; is a primary alcohol catabolic process
Aspect: biological process
Evidence codes: IEA electronic annotation

Genes annotated directly (1):
- exaA (quinoprotein ethanol dehydrogenase): involved in, IEA
